Organism: Homo sapiens
Source: Harmonizome dataset ENCODE Transcription Factor Binding Site Profiles (part 1 of 3)
Set type: transcription factor binding site profile
Association: gene-transcription factor binding site profile associations by binding of transcription factor near transcription start site of gene in cell line
Measurement: transcription factor DNA-binding by ChIP-seq

Genes (7497):
A1BG A4GALT AADAT AAGAB AAK1 AAMDC AAMP AARD AASDHPPT AATF ABCA1 ABCA15P ABCA17P ABCA3 ABCA5 ABCB10 ABCB4 ABCB6 ABCB8 ABCB9 ABCC10 ABCC4 ABCC5 ABCD3 ABCE1
ABCF2 ABCF3 ABCG2 ABCG4 ABHD10 ABHD12B ABHD13 ABHD14A ABHD14A-ACY1 ABHD14B ABHD15 ABHD17B ABHD18 ABHD3 ABHD6 ABI2 ABITRAM ABLIM2 ABO ABRACL ABTB2 ABTB3 ACAA2 ACAD10 ACAD11
ACADL ACADM ACADSB ACAP3 ACBD5 ACBD6 ACCS ACD ACER2 ACHE ACLY ACO1 ACOT12 ACOT13 ACOT4 ACOT9 ACOX1 ACOXL ACP2 ACP5 ACP6 ACP7 ACR ACSL1 ACSL3
ACSL6 ACSS1 ACTA1 ACTA2 ACTBL2 ACTG1 ACTL10 ACTL6A ACTL6B ACTL7A ACTL9 ACTN1 ACTN3 ACTR10 ACTR2 ACTR3B ACTR5 ACVR1C ACVR2A ACVR2B ACY1 ACYP1 ADA ADAM11 ADAM12
ADAM15 ADAM17 ADAM19 ADAM22 ADAM23 ADAM9 ADAMTS1 ADAMTS10 ADAMTS14 ADAMTS15 ADAMTS16 ADAMTS17 ADAMTS19 ADAMTS2 ADAMTS20 ADAMTS5 ADAMTS7 ADAMTS9 ADAMTS9-AS2 ADAMTSL2 ADAP2 ADAR ADARB2 ADAT3 ADCK1
ADCK2 ADCK5 ADCY1 ADCY2 ADCY3 ADCY4 ADCY5 ADCY6 ADCY8 ADCYAP1R1 ADGRA2 ADGRB1 ADGRB3 ADGRD2 ADGRF3 ADGRF5 ADGRG2 ADGRG6 ADGRL1 ADGRL2 ADGRL4 ADGRV1 ADI1 ADIPOR2 ADK
ADM ADM5 ADNP2 ADORA2B ADPRH ADRA1D ADRA2A ADRA2C ADRB1 ADRB3 ADSS1 ADSS2 AEBP1 AEBP2 AFAP1 AFAP1L1 AFAP1L2 AFDN AFDN-DT AFF1 AFG1L AFG2A AFMID AFTPH AGA
AGAP1 AGAP11 AGAP2 AGAP3 AGBL5 AGFG2 AGGF1 AGK AGL AGO1 AGO3 AGO4 AGPAT2 AGPAT3 AGPS AGTPBP1 AGTRAP AHCTF1 AHCY AHCYL2 AHI1 AHI1-DT AHNAK AHR AHSA2P
AIFM1 AIFM2 AIG1 AIMP1 AIRE AJAP1 AJM1 AJUBA AK2 AK3 AK4 AK5 AK8 AKAIN1 AKAP1 AKAP10 AKAP12 AKAP8 AKAP9 AKR7A2 AKT1S1 AKT2 ALAD ALCAM ALDH18A1
ALDH1A2 ALDH1L1 ALDH3A2 ALDH5A1 ALDH6A1 ALDOC ALG1 ALG11 ALG12 ALG2 ALG3 ALG5 ALG6 ALK ALKAL1 ALKAL2 ALKBH2 ALKBH4 ALKBH5 ALKBH6 ALKBH8 ALMS1 ALOX12 ALOX15 ALOX15B
ALOX5 ALOXE3 ALPL ALS2 ALX1 ALX3 ALYREF AMD1 AMER1 AMER2 AMER3 AMFR AMIGO1 AMIGO2 AMN AMOTL1 AMOTL2 AMZ2 AMZ2P1 ANAPC1 ANAPC10 ANAPC11 ANAPC13 ANAPC5 ANG
ANGPTL4 ANKFY1 ANKH ANKHD1 ANKHD1-EIF4EBP3 ANKLE2 ANKMY1 ANKRD12 ANKRD13B ANKRD13D ANKRD18A ANKRD18B ANKRD18DP ANKRD19P ANKRD26 ANKRD27 ANKRD28 ANKRD29 ANKRD31 ANKRD33B ANKRD34B ANKRD34C ANKRD37 ANKRD40 ANKRD42
ANKRD46 ANKRD49 ANKRD50 ANKRD52 ANKRD63 ANKRD9 ANKS1A ANKS1B ANKS6 ANKZF1 ANO1 ANO2 ANO5 ANO6 ANO8 ANP32A ANP32B ANP32E ANTXR1 ANTXR2 ANXA11 ANXA2R ANXA3 ANXA4 ANXA5
AP1B1P1 AP1S3 AP2A2 AP2S1 AP3B1 AP3D1 AP3M1 AP3S1 AP4B1 AP4E1 AP4M1 AP5S1 APAF1 APBA1 APBB1 APBB1IP APBB2 APBB3 APCDD1 APEX1 APH1B APLF APLN APMAP APOBR
APOC1 APOLD1 APOM APOO APP APPBP2 APPL1 APPL2 APRT AQP11 AQP4-AS1 AQP5 AR ARAP1 ARAP2 ARF1 ARF3 ARF5 ARFGAP2 ARFGAP3 ARFGEF3 ARFIP1 ARHGAP10 ARHGAP18 ARHGAP20
ARHGAP21 ARHGAP26 ARHGAP27P1 ARHGAP29 ARHGAP31 ARHGAP33 ARHGAP36 ARHGAP42 ARHGAP44 ARHGAP45 ARHGAP5 ARHGAP5-AS1 ARHGDIA ARHGDIG ARHGEF1 ARHGEF10L ARHGEF12 ARHGEF16 ARHGEF17 ARHGEF2 ARHGEF25 ARHGEF26 ARHGEF26-AS1 ARHGEF28 ARHGEF3
ARHGEF37 ARHGEF7 ARID1A ARID2 ARID3A ARID3C ARID5A ARIH1 ARK2N ARL10 ARL16 ARL2 ARL2-SNX15 ARL3 ARL4A ARL5B ARL5C ARL6IP4 ARL8B ARMC10 ARMC2 ARMC7 ARMC9 ARMH3 ARMH4
ARPC1B ARPC2 ARPC5 ARPC5L ARRB1 ARRB2 ARRDC2 ARRDC4 ARSA ARSJ ART5 ARV1 ARVCF ASAH1 ASAP1 ASAP2 ASB13 ASB6 ASB9P1 ASCL1 ASCL2 ASCL4 ASF1A ASF1B ASGR1
ASH1L ASH2L ASIC1 ASPH ASPHD1 ASPN ASPNAT ASPRV1 ASPSCR1 ASRGL1 ASS1 ASTN2 ASXL1 ASXL3 ATAD1 ATAD3A ATAD5 ATE1 ATF1 ATF2 ATF3 ATF5 ATF6 ATF7 ATG10
ATG12 ATG13 ATG2B ATG4B ATG5 ATG9A ATL1 ATL2 ATL3 ATM ATN1 ATOH1 ATOH7 ATP10A ATP11A ATP11B ATP12A ATP1A3 ATP1B2 ATP1B3 ATP2A2 ATP2A3 ATP4A ATP5F1E ATP5MC1
ATP5MC2 ATP5ME ATP5MG ATP5MJ ATP5MK ATP5PD ATP5PF ATP5PO ATP6V0C ATP6V1C1 ATP6V1C2 ATP6V1D ATP7B ATP8A1 ATP8A2 ATP8B1 ATP9A ATP9B ATPAF2 ATR ATRAID ATRN ATRNL1 ATXN1 ATXN10
ATXN2 ATXN2L ATXN3 ATXN7L3 ATXN8OS AUNIP AURKC AUTS2 AVEN AVL9 AVPR1A AVPR1B AXIN1 AXL AZI2 B2M B3GALNT1 B3GALNT2 B3GALT4 B3GAT2 B3GAT3 B3GLCT B3GNT1 B3GNT2 B3GNT3
B3GNT4 B3GNT8 B3GNT9 B4GALNT2 B4GALNT3 B4GALNT4 B4GALT1 B4GALT2 B4GALT5 B4GALT6 B4GALT7 BACC1 BACE1-AS BACE2 BACH2 BAD BAG1 BAG2 BAG3 BAG5 BAGE BAGE2 BAGE3 BAGE4 BAGE5
BAIAP2 BAIAP2L1 BAIAP3 BAMBI BANF1 BARD1 BARHL2 BARX2 BASP1 BASP1-AS1 BATF BAZ1A BAZ2A BAZ2B BBC3 BBIP1 BBOF1 BBS10 BBS5 BBS9 BBX BCAM BCAN BCAP29 BCAR3
BCAT1 BCCIP BCDIN3D BCKDHA BCKDK BCL10 BCL11A BCL11B BCL2 BCL2L11 BCL2L13 BCL3 BCL6B BCL7A BCL7C BCL9L BCOR BCRP2 BCS1L BEAN1 BEGAIN BEND3 BEND4 BEND6 BEST2
BEST4 BET1L BEX1 BFAR BHLHA15 BHLHA9 BHLHE22 BHLHE40 BHLHE41 BHMT BICC1 BICD1 BICD2 BICDL1 BID BIK BIN1 BIRC5 BIRC6 BIVM BKGD BLMH BLOC1S3 BLOC1S4 BLOC1S5
BLOC1S5-TXNDC5 BLTP3A BLVRA BLVRB BLZF1 BMAL1 BMAL2 BMERB1 BMI1 BMP2 BMP4 BMP6 BMP7 BMP8A BMP8B BMPER BMPR1A BMPR1B BMPR2 BNC1 BNC2 BNIP3L BOK BOK-AS1 BORA
BORCS5 BORCS6 BORCS8 BORCS8-MEF2B BPHL BPNT2 BRAP BRCA1 BRCA2 BRD1 BRD8 BRI3BP BRINP1 BRINP3 BRK1 BRME1 BRMS1 BRPF3 BRSK1 BRWD1 BRWD1-AS1 BSCL2 BSG BSN BSN-DT
BTBD10 BTBD6 BTBD9 BTC BTF3 BTG3 BTG4 BTN1A1 BTN3A3 C10orf105 C10orf53 C10orf67 C10orf88 C10orf95 C11ORF48 C11orf71 C11orf87 C11orf91 C11orf96 C12orf57 C14orf39 C15orf40 C15orf61 C16orf86 C17orf100
C17orf58 C18orf32 C18orf54 C19orf33 C19orf47 C19orf73 C1orf159 C1orf174 C1orf35 C1orf50 C1orf53 C1orf56 C1orf94 C1QBP C1QL1 C1QTNF1 C1QTNF4 C1QTNF6 C1RL C1RL-AS1 C20orf204 C21orf58 C21orf91 C22orf23 C22orf31
C22orf46P C2CD2 C2CD2L C2CD4A C2CD4B C2CD4C C2CD5 C2orf15 C2orf42 C2orf72 C3orf62 C3orf70 C3orf80 C4orf33 C4orf36 C4orf46 C5orf24 C6orf120 C6orf132 C6orf141 C7orf25 C7orf57 C8G C8orf33 C8orf34
C8orf44 C8orf44-SGK3 C8orf58 C8orf82 C9orf43 C9orf50 C9orf85 CA10 CA11 CA13 CA14 CA2 CA3 CA4 CA7 CA8 CA9 CABIN1 CABLES1 CABP1 CABP7 CABS1 CACHD1 CACNA1B CACNA1C
CACNA1G CACNA1H CACNA2D1 CACNB2 CACNB4 CACNG4 CACNG8 CACTIN-AS1 CACUL1 CACYBP CAD CADM1 CADM2 CADM3 CADM4 CADPS CADPS2 CAGE1 CAHM CALB1 CALCA CALCOCO2 CALCR CALM1 CALM2
CALM3 CALR CALU CAMK1D CAMK2B CAMK2D CAMK2N1 CAMK4 CAMKK1 CAMKMT CAMKV CAMLG CAMSAP2 CAMTA1 CAMTA2 CAND1 CAP2 CAPG CAPN1 CAPN15 CAPN7 CAPNS1 CAPRIN1 CAPRIN2 CAPZB
CARD10 CARD9 CARHSP1 CARM1 CARMIL1 CARMIL2 CARNMT1 CARS2 CARTPT CASC15 CASC3 CASKIN1 CASKIN2 CASP6 CASP7 CASR CAST CASTOR1 CASZ1 CATSPER4 CATSPERE CATSPERG CAV1 CAV2 CAVIN1
CAVIN3 CBARP CBFA2T2 CBFB CBLB CBLL1 CBLN1 CBLN4 CBR3 CBS CBX3 CBX3P2 CBX6 CBX7 CC2D1A CCDC106 CCDC107 CCDC117 CCDC12 CCDC120 CCDC122 CCDC126 CCDC127 CCDC134 CCDC137
CCDC138 CCDC142 CCDC148 CCDC159 CCDC163 CCDC170 CCDC171 CCDC178 CCDC18 CCDC180 CCDC184 CCDC185 CCDC24 CCDC25 CCDC28B CCDC40 CCDC42 CCDC43 CCDC57 CCDC59 CCDC6 CCDC61 CCDC7 CCDC77 CCDC8
CCDC83 CCDC85B CCDC85C CCDC88C CCDC97 CCIN CCKAR CCL2 CCN3 CCNB1 CCNB2 CCND2 CCNDBP1 CCNE1 CCNE2 CCNF CCNG1 CCNH CCNI2 CCNJL CCNK CCNL1 CCNP CCNT1 CCR1
CCR5 CCRL2 CCSAP CCSER1 CCT6A CCT7 CCT8 CD109 CD164 CD177 CD1C CD274 CD2AP CD2BP2 CD300A CD302 CD320 CD34 CD38 CD40 CD44 CD55 CD63 CD68 CD72
CD83 CD9 CD99P1 CDC14B CDC16 CDC20B CDC25A CDC25C CDC26 CDC27 CDC37 CDC37L1 CDC40 CDC42 CDC42BPA CDC42BPB CDC42EP3 CDC42EP4 CDC42SE1 CDC42SE2 CDC50A CDC50B CDC7 CDC73 CDCA3
CDCA4 CDCA5 CDCA7L CDCP1 CDH10 CDH13 CDH2 CDH23 CDH24 CDH3 CDH4 CDH6 CDH7 CDHR2 CDK13 CDK16 CDK17 CDK19 CDK5 CDK5R2 CDK5RAP1 CDK5RAP3 CDK6 CDK7 CDK8
CDKL1 CDKL2 CDKL3 CDKL5 CDKN1C CDKN2A CDKN2A-AS1 CDKN2AIP CDKN2B CDKN2B-AS1 CDKN2C CDKN2D CDKN3 CDNF CDO1 CDON CDPF1 CDR2 CDS2 CDT1 CDV3 CDX1 CDX2 CDX4 CEACAM8
CEBPA CEBPD CEBPZ CECR3 CELF4 CELF6 CEMIP CEMP1 CENPL CENPM CENPT CENPU CENPV CEP131 CEP152 CEP170 CEP170B CEP19 CEP192 CEP43 CEP55 CEP57 CEP63 CEP76 CEP83
CEP85 CEP95 CEPT1 CERCAM CERKL CERS1 CERS2 CERS5 CERS6 CES2 CETN3 CFAP144 CFAP20 CFAP210 CFAP276 CFAP298 CFAP299 CFAP300 CFAP418 CFAP43 CFAP57 CFAP68 CFAP77 CFAP97 CFAP97D1
CFD CFL1 CFL1P1 CFTR CGB7 CGN CGREF1 CH25H CHAMP1 CHCHD3 CHCHD6 CHD1L CHD3 CHD5 CHEK2 CHERP CHGB CHIC2 CHKA CHKB CHKB-CPT1B CHL1 CHMP1B CHMP2A CHMP5
CHN1 CHN2 CHP1 CHP2 CHPF CHPF2 CHPT1 CHRAC1 CHRD CHRDL2 CHRM1 CHRM2 CHRNA3 CHRNA4 CHRNA5 CHRNB4 CHST1 CHST10 CHST11 CHST13 CHST3 CHST6 CHST7 CHST8 CHST9
CHSY3 CHTF8 CIAO1 CIAO2B CIAPIN1 CIB1 CIB2 CIBAR1 CIBAR1-DT CIC CIDEA CIMAP1B CINP CIPC CIRBP CIRBP-AS1 CIRSR CISD3 CITED1 CIZ1 CKAP2L CKAP5 CKB CKS1B CKS2
CLASP1 CLC CLCF1 CLCN2 CLCN3 CLCN5 CLCN7 CLDN1 CLDN11 CLDN23 CLDN3 CLDN4 CLDN9 CLDND2 CLEC11A CLEC14A CLEC2L CLEC4GP1 CLGN CLIC6 CLINT1 CLIP1 CLIP2 CLIP4 CLK1
CLK4 CLMB CLMP CLN3 CLOCK CLPS CLSPN CLSTN1 CLTC CLUH CLVS1 CLVS2 CMA1 CMAS CMBL CMC1 CMPK1 CMPK2 CMTM3 CMTM4 CNBP CNDP2 CNGA3 CNKSR3 CNMD
CNN3 CNNM1 CNNM2 CNNM3 CNOT10 CNOT2 CNOT4 CNOT6L CNOT8 CNOT9 CNPPD1 CNPY1 CNPY2 CNPY3 CNRIP1 CNST CNTD1 CNTN4 CNTN5 CNTNAP2 CNTROB COA1 COA3 COA4 COA6
COA8 COBL COBLL1 COCH COG1 COG2 COL11A1 COL12A1 COL13A1 COL14A1 COL15A1 COL19A1 COL1A1 COL20A1 COL21A1 COL23A1 COL24A1 COL25A1 COL26A1 COL27A1 COL4A3 COL4A4 COL6A4P1 COL8A1 COL9A2
COL9A3 COLEC12 COLGALT1 COLGALT2 COMMD10 COMMD3 COMMD3-BMI1 COMMD6 COMMD7 COMMD8 COMP COMTD1 COP1 COPE COPG2 COPS7B COPZ2 COQ10A COQ10B COQ2 COQ4 COQ9 CORIN CORO1C CORO2B
CORO7 CORO7-PAM16 COTL1 COX18 COX20 COX4I1 COX5B COX6B2 COX7A2L COXFA4L2 COXFA4L3 CPAP CPD CPE CPLANE1 CPLX1 CPLX2 CPNE1 CPNE2 CPNE3 CPNE4 CPNE5 CPNE7 CPNE8 CPNE9
CPPED1 CPSF1 CPT1A CPT1C CPXM1 CR1 CRABP1 CRABP2 CRACR2B CRAMP1 CRB2 CREB3L4 CREBBP CREG1 CREG2 CRELD1 CRELD2 CREM CRH CRHBP CRIP2 CRIP3 CRIPT CRIPTO CRISPLD2
CRKL CRLF3 CRMA CRMP1 CROCC CROCCP2 CROCCP3 CROT CRPPA CRTAP CRTC1 CRTC3 CRYBA2 CRYBB2P1 CRYBG1 CRYGN CRYL1 CRYM CRYZL1 CSAD CSF1 CSF2RB CSGALNACT2 CSK CSKMT
CSMD1 CSMD2 CSMD3 CSNK1G1 CSNK1G2 CSPG5 CSRNP1 CSRP1 CSRP2 CST3 CST6 CSTB CTBP1 CTBP1-DT CTBP2 CTC1 CTCF CTDP1 CTDSP1 CTDSP2 CTDSPL CTF1 CTH CTNNA1 CTNNA2
CTNNAL1 CTNND2 CTPS1 CTPS2 CTRL CTSA CTSB CTSC CTSG CTSV CTTNBP2 CTU1 CTU2 CTXN1 CTXN2 CUL3 CUL5 CUL7 CUL9 CUTA CUX1 CXADR CXCL12 CXCL14 CXCL16
CXCL3 CXCL5 CXCL6 CXCR4 CXorf58 CXXC4 CXXC5 CYB561 CYB561D1 CYB561D2 CYB5A CYB5R3 CYBC1 CYBRD1 CYC1 CYFIP1 CYGB CYP1B1 CYP20A1 CYP24A1 CYP26B1 CYP27A1 CYP27B1 CYP2A13 CYP2A6
CYP2R1 CYP2U1 CYP4B1 CYP4V2 CYP51A1 CYP7B1 CYREN CYRIB CYSRT1 CYSTM1 CYTH1 CYYR1 CZIB D2HGDH DAAM2 DAB1 DAB2 DACH1 DACH2 DACT1 DACT2 DACT3 DAGLA DAGLB DALRD3
DAP DAP3 DAPK1 DARS1 DARS2 DAZAP1 DBF4 DBF4B DBIL5P DBNDD2 DBP DBT DBX1 DBX2 DCAF1 DCAF11 DCAF13 DCAF16 DCAF17 DCAF4 DCAF4L1 DCAF5 DCAF6 DCAF7 DCBLD1
DCBLD2 DCC DCD DCHS1 DCHS2 DCK DCLK2 DCLRE1B DCP1B DCTPP1 DCUN1D1 DCUN1D2 DCUN1D4 DCXR DDB1 DDHD1 DDHD2 DDI2 DDIT3 DDIT4 DDN DDRGK1 DDX11 DDX12P DDX18
DDX19A DDX19B DDX21 DDX24 DDX39B DDX3Y DDX49 DDX5 DDX55 DDX56 DDX59 DDX60L DEF8 DEFB118 DEGS1 DEGS2 DEK DELE1 DENND10 DENND10P1 DENND1A DENND1B DENND2C DENND5B DENND6A
DENND6B DEPDC1B DEPTOR DES DESI2 DEUP1 DFFA DGAT1 DGCR2 DGCR8 DGKE DGKH DGKI DGKK DGKQ DGKZ DGLUCY DHCR24 DHCR7 DHDDS DHODH DHRS12 DHRS13 DHRS3 DHX30
DHX35 DHX37 DHX8 DIMT1 DIO3 DIP2A DIP2C DIPK1B DIPK1C DIPK2A DIRAS1 DIS3 DIS3L DIS3L2 DISP1 DISP3 DKC1 DKK1 DKK2 DKK3 DLAT DLEC1 DLEU7 DLGAP1 DLGAP5
DLK2 DLL1 DLL3 DLX3 DLX4 DLX6 DMAC2 DMAC2L DMC1 DMKN DMRT1 DMRT2 DMRTA1 DMRTA2 DMTF1 DMXL1 DMXL2 DNAAF11 DNAAF2 DNAAF5 DNAAF6 DNAAF9 DNAH10 DNAH11 DNAH14
DNAH3 DNAJB12 DNAJC1 DNAJC10 DNAJC11 DNAJC14 DNAJC16 DNAJC2 DNAJC25 DNAJC25-GNG10 DNAJC28 DNAJC3 DNAJC4 DNAJC5 DNAJC6 DNAJC7 DNASE1L2 DNER DNLZ DNM1 DNM1L DNMBP DNMT1 DNPEP DNPH1
DOC2A DOC2B DOCK1 DOCK10 DOCK11 DOCK3 DOCK4 DOCK5 DOCK7 DOCK8 DOCK8-AS1 DOK1 DOK5 DOK6 DOLK DONSON DOT1L DPCD DPEP3 DPF2 DPF3 DPM2 DPM3 DPP3 DPP4
DPP6 DPY19L1 DPY19L2P2 DPY19L2P3 DPY19L2P4 DPY19L4 DPYD DPYSL3 DPYSL4 DPYSL5 DRAM1 DRAM2 DRC12 DRC3 DRC5 DRC7 DRD1 DRD4 DRG1 DSC2 DSC3 DSCC1 DSG2 DSP DSTN
DTD1 DTHD1 DTL DTNA DTNB DTNBP1 DTX1 DTX3L DTX4 DTYMK DUOX1 DUOX2 DUOXA1 DUOXA2 DUSP14 DUSP15 DUSP16 DUSP18 DUSP2 DUSP22 DUSP26 DUSP28 DUSP3 DUSP4 DUSP6
DUSP9 DUT DXO DYNC1H1 DYNC1I1 DYNC1LI1 DYNC2H1 DYNC2I2 DYNLL1 DYNLL2 DYNLRB2 DYNLT1 DYNLT2 DYNLT2B DYRK1A DYRK2 DYRK3 DZIP1 DZIP1L E2F3 E2F5 E2F6 E2F7 E2F8 EAF1
EARS2 EBAG9 EBF1 EBF2 EBF4 EBNA1BP2 EBP EBPL ECD ECE2 ECEL1 ECEL1P2 ECHDC1 ECI1 ECI2 EDA EDARADD EDC4 EDEM1 EDIL3 EDNRA EED EEF1A1 EEF1A2 EEF1AKMT1
EEF1AKMT2 EEF1AKMT3 EEF1D EEF1G EEF2K EFCAB7 EFEMP1 EFEMP2 EFHC1 EFNA1 EFNA2 EFNA3 EFNA4 EFNA5 EFNB1 EFNB2 EFNB3 EFR3A EFR3B EGFEM1P EGFL6 EGFLAM EGFR EGLN3 EGR1
EGR2 EGR3 EHBP1 EHBP1L1 EHD1 EI24 EID2 EIF1 EIF1AD EIF1B EIF2A EIF2AK4 EIF2B4 EIF2B5 EIF2D EIF2S1 EIF3B EIF3D EIF3J EIF3K EIF3L EIF3M EIF4A3 EIF4B EIF4E1B
EIF4E3 EIF4EBP1 EIF4ENIF1 EIF4G2 EIF4H EIF5A EIF5B EIPR1 ELAC1 ELAPOR1 ELAPOR2 ELAVL2 ELAVL3 ELF3 ELF4 ELK3 ELK4 ELL ELL2 ELL3 ELMO1 ELMOD1 ELOF1 ELOVL1 ELOVL2
ELOVL4 ELOVL5 ELOVL6 ELOVL7 ELP1 ELP2 EMC1 EMC10 EMC8 EMC9 EME1 EME2 EMG1 EMILIN2 EMILIN3 EML1 EML3 EML4 EML5 EMP2 EMX2 EMX2OS EN2 ENAH ENDOG
ENDOV ENG ENKD1 ENKUR ENO1 ENO1-AS1 ENO2 ENO3 ENO4 ENOPH1 ENOSF1 ENOX1 ENPP1 ENPP4 ENTHD1 ENTPD3 ENTPD4 ENTPD5 ENTPD6 ENTPD7 ENTPD8 ENTR1 ENTREP1 ENTREP2 EOLA1
EOLA2 EOMES EPAS1 EPB41 EPB41L2 EPB41L3 EPC1 EPC2 EPCAM EPCIP-AS1 EPDR1 EPHA10 EPHA3 EPHA4 EPHA5 EPHA6 EPHA7 EPHB1 EPHB3 EPHB4 EPHB6 EPHX1 EPHX3 EPHX4 EPM2A
EPN3 EPO EPOR EPRS1 EPS8 EPS8L2 EPSTI1 ERAP1 ERBB3 ERBB4 ERBIN ERC1 ERCC1 ERCC5 ERCC6 ERCC6L ERCC6L2 ERCC6L2-AS1 EREG ERF ERGIC1 ERI1 ERICH5 ERICH6B ERLIN1
ERLIN2 ERMARD ERO1A ERP44 ESCO1 ESCO2 ESD ESF1 ESPN ESPNP ESR2 ESRP1 ESRP2 ESRRA ESS2 ESX1 ESYT1 ESYT2 ESYT3 ETFB ETFDH ETNK1 ETNPPL ETS2 ETV1
ETV4 ETV6 ETV7 EVA1B EVA1C EWSR1 EXD1 EXD2 EXD3 EXO1 EXO5 EXOC2 EXOC3L2 EXOC7 EXOG EXOSC4 EXOSC5 EXOSC6 EXOSC8 EXOSC9 EXPH5 EXTL2 EYA2 EYA3 EYA4
EZH1 EZH2 F11R F13A1 F2R F2RL1 FAABTP FAAH FABP5 FABP5P3 FADD FADS1 FADS2 FADS6 FAHD1 FAHD2A FAIM FAM110A FAM110B FAM110C FAM111A FAM111B FAM114A1 FAM114A2 FAM117A
FAM117B FAM120A FAM120A2P FAM120AOS FAM120B FAM124A FAM131C FAM133B FAM149A FAM149B1 FAM161A FAM162A FAM162B FAM163A FAM167A FAM168A FAM169A FAM171B FAM177A1 FAM177B FAM181B FAM184B FAM193B FAM201A FAM20A
FAM20C FAM216A FAM222B FAM234A FAM241A FAM3A FAM3B FAM43A FAM43B FAM47E FAM47E-STBD1 FAM50B FAM53A FAM76A FAM76B FAM78A FAM81A FAM89A FAM8A1 FAM9A FAN1 FANCA FANCC FANCG FANCI
FANCL FANCM FAR1 FARP1 FARP2 FARSA FAS FAS-AS1 FASN FASTKD1 FASTKD3 FASTKD5 FAT1 FAT4 FAXC FBL FBLN7 FBN1 FBN2 FBN3 FBP1 FBRSL1 FBXL13 FBXL14 FBXL15
FBXL17 FBXL19-AS1 FBXL20 FBXL21P FBXL3 FBXL6 FBXL9P FBXO15 FBXO17 FBXO24 FBXO27 FBXO32 FBXO33 FBXO34 FBXO36 FBXO4 FBXO41 FBXO42 FBXO48 FBXO5 FBXO6 FBXW4 FBXW5 FBXW8 FCHO2
FCHSD2 FCRL3 FDPS FDX1 FDXACB1 FECH FERD3L FERMT1 FEZ1 FEZF1 FEZF2 FGD3 FGF10 FGF11 FGF13 FGF14 FGF18 FGF19 FGF20 FGF4 FGF5 FGF8 FGF9 FGFBP3 FGFR1
FGFR1OP2 FGFR3 FGFR4 FGGY FGR FH FHIP1A FHIP1B FHIP2B FHL1 FHOD1 FHOD3 FIBCD1 FIBP FIGLA FIGN FIMP1 FITM2 FIZ1 FJX1 FKBP10 FKBP14 FKBP1A FKBP1A-SDCBP2 FKBP2
FKBP3 FKBP4 FKBP5 FKBP7 FKBP9 FKTN FLCN FLII FLJ13224 FLJ16779 FLJ36000 FLJ36777 FLJ42351 FLJ44511 FLNA FLNB FLRT2 FLT1 FLT3 FLT4 FLVCR1 FLVCR1-DT FLYWCH2 FMN2 FMNL1
FMNL3 FMO1 FN3K FN3KRP FNBP1 FNBP1L FNDC3A FNDC3B FNDC4 FNDC5 FNDC8 FNIP1 FNIP2 FNTA FNTB FOS FOSB FOSL1 FOSL2 FOXA1 FOXB1 FOXB2 FOXD1 FOXD3 FOXD4L1
FOXD4L3 FOXD4L6 FOXE1 FOXF2 FOXG1 FOXI2 FOXI3 FOXJ1 FOXJ2 FOXJ3 FOXK2 FOXL2 FOXL2NB FOXN2 FOXN3 FOXN4 FOXO1 FOXO3 FOXO4 FOXP2 FOXP4 FOXQ1 FRAS1 FRAT1 FRAT2
FREM1 FREM3 FRG1 FRG1BP FRMD3 FRMD4B FRMD6-AS1 FRMD8 FRMPD4 FRS3 FRY FRYL FSCN1 FSD1L FST FSTL4 FTCD FTL FTO FUBP1 FUCA1 FUS FUT2 FUT2BP FUT4
FUT9 FYN FYTTD1 FZD2 FZD3 FZD4 FZD5 FZD7 FZD8 G0S2 G3BP1 GAA GAB1 GAB3 GABBR2 GABPA GABPB1 GABPB1-IT1 GABRA1 GABRA2 GABRA4 GABRA5 GABRB1 GABRB2 GABRD
GABRG3 GAD2 GADD45A GADD45B GADD45G GAK GAL GAL3ST1 GAL3ST4 GALE GALK1 GALNT11 GALNT12 GALNT13 GALNT16 GALNT17 GALNT18 GALNT7 GALNT8 GALNT9 GALNTL6 GALR1 GALR2 GALR3 GAMT
GANAB GAP43 GAPDHS GAPVD1 GAREM1 GARIN5A GAS1 GAS6 GAS7 GASK1B GATA5 GATA6 GATD3 GATM GBA1 GBA1LP GBE1 GBX1 GBX2 GCAT GCC2 GCFC2 GCGR GCH1 GCKR
GCLC GCLM GCM2 GCNT2 GCSAM GCSH GDAP1 GDAP1L1 GDAP2 GDF1 GDF7 GDI1 GDNF GDPD1 GDPGP1 GEMIN2 GEMIN4 GEMIN7 GEMIN8 GEMIN8P4 GFER GFM2 GFOD3P GFPT1 GFPT2
GFRA3 GFUS GGA1 GGA3 GGACT GGCT GGH GGNBP2 GGTA1P GHR GHSR GID4 GIN1 GINM1 GINS2 GINS3 GIPC2 GIPC3 GIPR GIT1 GJB2 GJB3 GJB6 GJC1 GJD3
GK5 GLB1 GLB1L2 GLB1L3 GLDC GLG1 GLI3 GLIPR1L1 GLIPR2 GLMN GLOD4 GLRA1 GLRB GLRX2 GLS GLS2 GLT1D1 GLTPD2 GLUD1 GLUL GLYCAM1 GMDS GMEB2 GMNC GMPPA
GMPR GNA13 GNA14 GNAI1 GNAO1-AS1 GNAQ GNB1 GNB1L GNB4 GNB5 GNG10 GNG11 GNG12 GNG2 GNG3 GNG4 GNG5 GNL3 GNPDA1 GNPDA2 GNPTG GOLGA2 GOLGA4 GOLGA5 GOLGA7
GOLGA8A GOLIM4 GOLM1 GOLPH3 GON4L GON7 GOT2 GP1BB GP5 GPALPP1 GPAT3 GPAT4 GPATCH11 GPATCH2 GPATCH4 GPATCH8 GPBP1 GPC1 GPC5 GPC6 GPD2 GPHN GPI GPM6A GPN2
GPN3 GPNMB GPR101 GPR132 GPR135 GPR137 GPR137B GPR137C GPR143 GPR149 GPR150 GPR157 GPR158 GPR160 GPR161 GPR176 GPR180 GPR21 GPR26 GPR27 GPR37 GPR39 GPR4 GPR50 GPR52
GPR62 GPR63 GPR68 GPR83 GPRC5A GPRC5B GPRC5C GPRIN1 GPT2 GPX4 GPX7 GRAMD2A GRB2 GREB1L GREM1 GRIA1 GRIA2 GRIA4 GRID2 GRIK1 GRIK1-AS2 GRIK2 GRIN1 GRIN2A GRIN2B
GRIN2D GRIN3B GRK2 GRK3 GRK4 GRK5 GRM2 GRM3 GRM6 GRM7 GRM8 GRPEL1 GRSF1 GRWD1 GSC GSC2 GSDMD GSDME GSE1 GSK3A GSPT1 GSTM3 GSTP1 GSX1 GSX2
GTF2A1 GTF2H5 GTF2I GTF3C2 GTPBP10 GTPBP3 GTPBP4 GTPBP8 GUCA2B GUCY1A1 GUCY1A2 GUCY1B1 GUCY2D GUK1 GXYLT1 GXYLT2 GYPC GYS1 H1-0 H19 H2AC25 H2AC2P H2AC4 H2AZ1 H2BC26

Gene list: SUZ12_H1-hESC_hg19_1
